# myosin V binding

Organism: Mus musculus
Source: Gene Ontology annotations
Aspect: molecular function
Evidence codes: IBA biological aspect of ancestor; IEA electronic annotation; IPI physical interaction; ISO sequence orthology

Binding to a class V myosin; myosin V is a dimeric molecule involved in intracellular transport.

Genes annotated directly (3):
- Mlph (melanophilin): enables, IPI with Myo5a (has input Myo5a) PMID:11887186; IPI with Myo5a (has input Myo5a) PMID:14730011; IPI with Myo5a PMID:17513864
- Rab10 (RAB10, member RAS oncogene family): enables, IBA; ISO; IEA
- Rab27a (RAB27A, member RAS oncogene family): enables, IPI with Myo5a (has input Myo5a) PMID:11266470

Genes annotated directly: enables, IEA; ISO (7):
Rab11a, Rab11b, Rab14, Rab25, Rab27b, Rab6b, Rab8a

Genes annotated directly: enables, ISO (5):
Rab6a, Gria1, Taok1, Npc1l1, Fus

Genes annotated directly: enables, IBA; IEA; ISO (5):
- Rab3b (RAB3B, member RAS oncogene family)
- Rab39b (RAB39B, member RAS oncogene family)
- Rab3a (RAB3A, member RAS oncogene family)
- Rab3d (RAB3D, member RAS oncogene family)
- Rab3c (RAB3C, member RAS oncogene family)

Identifier: GO:0031489
Parent terms: is a myosin binding
